GO term: mitochondrial citrate transmembrane transport
Species: Schizosaccharomyces pombe
Database: Gene Ontology annotations
Description: The directed movement of citrate, 2-hydroxy-1,2,3-propanetricarboxylate, into or out of a mitochondrial matrix.
Identifier: GO:0006843
Parent terms: is a citrate transport; is a mitochondrial tricarboxylic acid transmembrane transport
Aspect: biological process
Evidence codes: IBA biological aspect of ancestor

Genes annotated directly (2):
- mce1 (citrate transporter): involved in, IBA
- yhm2 (tricarboxylic acid transporter): involved in, IBA
